Organism: Danio rerio
Source: Gene Ontology annotations
Aspect: molecular function
Evidence codes: IBA biological aspect of ancestor; IDA direct assay; IEA electronic annotation; IPI physical interaction

Genes annotated directly (5):
- igf1ra: enables, IPI with igf1 PMID:11956169
- igf1rb: enables, IPI with igf1 PMID:11956169
- igfals: enables, IBA
- igfbp2a: enables, IDA; IEA
- igfbp2b: enables, IDA PMID:19081843; IEA

Genes annotated directly: enables, IEA (7):
- kazald2 (Kazal-type serine peptidase inhibitor domain 2)
- igfbp6a
- igfbp6b
- kazald3 (Kazal-type serine peptidase inhibitor domain 3)
- si:ch73-330k17.3 (si:ch73-330k17.3)
- igfbp7
- igfbp5b

GO term: insulin-like growth factor binding
Binding to an insulin-like growth factor, any member of a group of polypeptides that are structurally homologous to insulin and share many of its biological activities, but are immunologically distinct from it.
Identifier: GO:0005520
Synonyms: IGF binding
Parent terms: is a growth factor binding
Child terms with annotated genes: insulin-like growth factor I binding (4); insulin-like growth factor II binding (4)
